Organism: Homo sapiens
Source: Orphanet rare diseases and associated genes

Associated genes (1):
- PRNP (prion protein (Kanno blood group)): disease-causing germline mutation(s), PMID:11593450 PMID:24275071

Disease: Huntington disease-like 1
A rare, genetic, human prion disease characterized by adult-onset neurodegenerative manifestations associated with a movement disorder and psychiatric/behavioral disturbances. Patients typically present personality changes, aggressiveness, manias, anxiety and/or depression in conjunction with rapidly progressive cognitive decline (presenting with dysarthria, apraxia, aphasia, and eventually leading to dementia) as well as ataxia (manifesting with gait disturbances, unsteadiness, coordination problems), Parkinsonism, myoclonus, and/or chorea. Additional features may include generalized spasticity, seizures, urine incontinence and pyramidal abnormalities.
Identifier: ORPHA:157941
Parent terms: is a Inherited human prion disease; is a Neurodegenerative disease with chorea
